dicoumaroyl monocaffeoyl spermidine meta-hydroxylase activity
Arabidopsis thaliana, Gene Ontology annotations

Catalysis of the reaction: dicoumaroyl monocaffeoyl spermidine + NADPH + O2 = monocoumaroyl dicaffeoyl spermidine + NADP+ + H2O.

Identifier: GO:0072548
Parent terms: is a tri-(coumaroyl or caffeoyl) spermidine meta-hydroxylase activity
Aspect: molecular function
Evidence codes: IBA biological aspect of ancestor; IDA direct assay

Genes annotated directly (2):
- CYP98A9 (cytochrome P450, family 98, subfamily A, polypeptide 9): enables, IDA PMID:19779199; IBA
- CYP98A8 (cytochrome P450, family 98, subfamily A, polypeptide 8): enables, IDA PMID:19779199
